Organism: Homo sapiens
Source: GenCC gene-disease validity submissions

Genes (1):
- LHX4 (LIM homeobox 4): moderate (autosomal dominant, Ambry Genetics); strong (autosomal dominant, Labcorp Genetics (formerly Invitae)) PMID:11567216 PMID:16735499; supportive (autosomal dominant, Orphanet) PMID:11567216; definitive (autosomal dominant, G2P); 1 more

Disease: short stature-pituitary and cerebellar defects-small sella turcica syndrome
Identifier: MONDO:0009880
